Organism: Xenopus tropicalis
Source: Alliance of Genome Resources disease annotations
Evidence codes: IEA electronic annotation

Associated genes (30):
- mhc2-daa (major histocompatibility complex, class II, DA alpha): implicated via orthology, IEA based on HLA-DOA (Hsa)
- mhc1-uba5 (major histocompatibility complex, class 1, UB alpha chain, subfamily 5): implicated via orthology, IEA based on HLA-E (Hsa)
- mhc1-uba13.2 (major histocompatibility complex, class 1, UB alpha chain, subfamily 13, member 2): implicated via orthology, IEA based on HLA-E (Hsa)
- mhc1-uba15 (major histocompatibility complex, class 1, UB alpha chain, subfamily 15): implicated via orthology, IEA based on HLA-E (Hsa)
- mhc1-uba7.4 (major histocompatibility complex, class 1, UB alpha chain, subfamily 7, member 4): implicated via orthology, IEA based on HLA-E (Hsa)
- mhc1-uba13 (major histocompatibility complex, class 1, UB alpha chain, subfamily 13, member 1): implicated via orthology, IEA based on HLA-E (Hsa)
- ctnna3 (catenin alpha 3): implicated via orthology, IEA based on CTNNA3 (Hsa)
- mhc1-uba16.3 (major histocompatibility complex, class 1, UB alpha chain, subfamily 16, member 3): implicated via orthology, IEA based on HLA-E (Hsa)
- gc (group-specific component (vitamin D binding protein)): marker via orthology, IEA based on GC (Hsa)
- mhc1-uca (major histocompatibility complex, class 1, UC alpha chain): implicated via orthology, IEA based on HLA-B (Hsa), HLA-E (Hsa)
- mr1l (major histocompatibility complex, class I-related like): implicated via orthology, IEA based on HLA-E (Hsa)
- mhc2-dab (major histocompatibility complex, class II, DA beta): implicated via orthology, IEA based on HLA-DPB1 (Hsa)
- LOC101734387 (major histocompatibility complex class I-related gene protein-like): implicated via orthology, IEA based on HLA-E (Hsa)
- mhc1-uba2 (major histocompatibility complex, class 1, UB alpha chain, subfamily 2, member 1): implicated via orthology, IEA based on HLA-E (Hsa)
- mhc1-uba13.3 (major histocompatibility complex, class 1, UB alpha chain, subfamily 13, member 3): implicated via orthology, IEA based on HLA-E (Hsa)
- mhc1-uaa (major histocompatibility complex, class I, UA alpha chain): implicated via orthology, IEA based on HLA-B (Hsa), HLA-E (Hsa)
- mhc1-uba7.5 (major histocompatibility complex, class 1, UB alpha chain, subfamily 7, member 5): implicated via orthology, IEA based on HLA-E (Hsa)
- mhc1-uba7.6 (major histocompatibility complex, class 1, UB alpha chain, subfamily 7, member 6): implicated via orthology, IEA based on HLA-E (Hsa)
- mhc1-uba14 (major histocompatibility complex, class 1, UB alpha chain, subfamily 14): implicated via orthology, IEA based on HLA-E (Hsa)
- LOC100490728 (major histocompatibility complex class I-related gene protein-like): implicated via orthology, IEA based on HLA-E (Hsa)
- mhc1-uba13.4 (major histocompatibility complex, class 1, UB alpha chain, subfamily 13, member 4): implicated via orthology, IEA based on HLA-E (Hsa)
- mhc1-uba16 (major histocompatibility complex, class 1, UB alpha chain, subfamily 16, member 1): implicated via orthology, IEA based on HLA-E (Hsa)
- mhc1-uba13.5 (major histocompatibility complex, class 1, UB alpha chain, subfamily 13, member 5): implicated via orthology, IEA based on HLA-E (Hsa)
- mhc1-uda (major histocompatibility complex, class 1, UD alpha chain): implicated via orthology, IEA based on HLA-E (Hsa)
- mhc1-uba7.2 (major histocompatibility complex, class 1, UB alpha chain, subfamily 7, member 2): implicated via orthology, IEA based on HLA-E (Hsa)
- mhc1-uba7.3 (major histocompatibility complex, class 1, UB alpha chain, subfamily 7, member 3): implicated via orthology, IEA based on HLA-E (Hsa)
- mhc1-uba1.2 (major histocompatibility complex, class 1, UB alpha chain, subfamily 1, member 2): implicated via orthology, IEA based on HLA-E (Hsa)
- mhc1-uba16.2 (major histocompatibility complex, class 1, UB alpha chain, subfamily 16 member 2): implicated via orthology, IEA based on HLA-E (Hsa)
- mhc1-uba4 (major histocompatibility complex, class 1, UB alpha chain, subfamily 4): implicated via orthology, IEA based on HLA-E (Hsa)
- mhc1-uba16.4 (major histocompatibility complex, class 1, UB alpha chain, subfamily 16, member 4): implicated via orthology, IEA based on HLA-E (Hsa)

Disease: occupational asthma
An environmental induced asthma that is characterized by a variable airflow limitation due to exposure to inhaled irritants in the workplace.
Identifier: DOID:0080820
Synonyms: occupational asthmas
Parent terms: is a environmentally induced asthma; is a Occupational Diseases
